GO term: larval development
Species: Gallus gallus
Database: Gene Ontology annotations
Description: The process whose specific outcome is the progression of the larva over time, from its formation to the mature structure. The larva is the early, immature form of an that at birth or hatching is fundamentally unlike its parent and must metamorphose before assuming the adult characters.
Identifier: GO:0002164
Parent terms: is a multicellular organism development; is a post-embryonic development; is a animal gross anatomical part developmental process
Child terms with annotated genes: larval heart development (1)
Aspect: biological process
Evidence codes: IEA electronic annotation

Genes annotated directly (1):
- MAPK3 (mitogen-activated protein kinase 3): involved in, IEA

Further genes annotated to more specific terms (1):
A0A8V0ZN40
